FOXA3 (forkhead box A3)
Homo sapiens, ChEA3 tissue library, retina

Content: genes co-expressed with the factor in samples of this tissue

Co-expressed genes (300):
RNF186 RP11-1042B17.2 GPC3 THEMIS3P CGB5 AC008694.3 HMGN1P13 GZMM CTD-2224J9.7 CLDN6 OR4A1P SLC25A6P1 PRR15 TSHB RP11-319C21.1 CGB1 OR52L2P ARF4P4 DNAI3 UBE2H ISOC1 PABPC1P10 RP4-801G22.2 RP11-736I10.2 OR7E19P
RPL23AP6 DUOXA2 DUX4L28 E2F6P1 LIG4 CBX1P5 FOXA2 RYBP CPA4 RNF11 PDCD5P1 CTD-2014N11.2 DDX43P3 AC012512.1 ISCA1P1 TUBB7P PCDHA6 HMGN1P11 OR1F2P AC134915.1 CTB-60B18.23 CTBP2P2 P3H2 ZNF702P XRCC4
PIERCE2 CRLF1 CCKBR KRT82 AC000041.8 BCL2L10 CA12 FGB ACBD3 HELT RP11-697E2.6 RBM48P1 FGG IBSP APOBEC1 MTMR1 AGR3 SNX2 CLRN3 UBE2V1P9 PIP5K1A SLC17A5 CST6 CLIC4P1 CNOT6LP1
ARL14 VAMP7 LMAN1 CH17-260O16.1 OR2F1 HOXC4 PITX3 PRR29 FXYD6P2 IER3IP1 BARX1 ZKSCAN8P2 FIBCD1 GADD45A RP11-146D12.5 OR8B5P RFX5 OLFM4 AC005033.6 ACTBL2 RP11-420L9.2 CIMAP1C PCOTH PRDM12 CHMP1B
AC079767.3 DNAJB3P SMARCA1 MXRA5 RIOK3 RP11-561C5.1 AC004129.7 UGT2A3 RNASEH1P1 NANP CCDC47 TSPAN2 CLTC KLHDC7B CXCL11 UPRT MAS1LP1 EPS8L3 PICALM CHSY1 SMN1 TEAD3 RPL12P43 RP11-48L13.1 RP11-51I5.1
GIP RP11-400G3.5 IFT57 HAS1 TIPARP GOLGA5 RP11-540B6.3 MMP23A UBE2J1 RAD1P2 DSTN PPP1R2 KRT79 AHSG CEBPA CTD-2526A2.5 CCDC54 KLF10 NUTF2P2 RP11-20I20.1 CNN1 UBTFL3 GSX1 FTLP15 DPY19L1
SPTSSA DNAJB11 FAM162A TBX10 KCNH6 HSP90B1 RP13-383K5.4 LIMK2 KCND1 FABP1 CCL2 PCDHB2 AC006987.5 CDKN2B EPCAM RSL24D1P6 CHST15 EDNRA OR2S2 KRTAP4-16 RP11-320J16.1 AFP GPR107 ST13 TMED7
CCN2 C5orf46 EDEM2 FBN1 ISM2 HIGD1AP1 UGT2B17 SGPP1 KRT19 PPIAL4D SI NUS1P3 FA2H RP1-313L4.4 ADAMTS15 CEBPG WNT11 ISX PRELID3B OTC RP11-142L4.2 RP11-543B16.1 KIF5B PDE1C RXFP3
PAGE4 ARFGAP3 PRPS1 RRM2B IGFBP7 RP11-402P6.15 CRELD2 ATF6 RP11-407N17.3 SMIM2 AHCYL1 TPST1 COL4A2 SRP54 CRIP1P1 RAB5A CLCA1 RP11-726G23.10 CANX TRBV22OR9-2 AC009286.1 TMEM190 RP11-350D17.3 AC090774.2 NIFKP8
FDCSP RP11-648M2.1 EPOP NBPF7P AKAP17A RP11-282M24.1 IRS2 INS IQCF4P RP11-752P2.2 AC003682.17 PKIB APOA4 SNX11 TCEA1 PRR15L DUX4L47 AC208162.1 AC225828.1 AC254847.1 TM9SF3 HOXD1 FOXA1 COPA EPS8
PDIA3 RP11-331N16.1 CYP26B1 TPT1P7 ATP10D HOXB1 AC009336.19 USO1 ARCN1 ARHGAP42 PPCS RP4-764D2.1 CMPK1 PAPPA RP11-57C13.5 RP11-1109M24.12 CXCL6 ARF4 SEC23A FAHD1 PSMD12 PDXDC1 CYP51A1 HOXB8 SPATC1L
RBP7 NFKBIZ COL4A1 TNFRSF10C MKX RP11-425L10.1 ARSH PDIA6 ASH2LP1 EPRS1 CALR GPC6 TXNDC5 XXBAC-BPG111L9.11 ZNF736P8Y AC072052.7 COL5A1 RP11-12D5.5 SPINT1 WIPI1 BCRP6 RP11-341B24.3 SEMA4B PPP1R15B YIPF5
